GO term: cellular response to mycotoxin
Species: Homo sapiens
Database: Gene Ontology annotations
Description: Any process that results in a change in state or activity of a cell (in terms of movement, secretion, enzyme production, gene expression, etc.) as a result of a mycotoxin stimulus. A mycotoxin is a toxic chemical substance produced by fungi.
Identifier: GO:0036146
Parent terms: is a response to mycotoxin; is a cellular response to toxic substance
Aspect: biological process
Evidence codes: IDA direct assay

Genes annotated directly (1):
- CERS1 (ceramide synthase 1): involved in, IDA PMID:12105227
